Organism: Homo sapiens
Source: DSigDB
Evidence: text mining of abstracts

Genes named with it (167):
- ABCA1: PMID 22108325, 19955490, 22700771, 22068927, 22569410, 20386756
- ABCC2: PMID 22406294, 20071452, 22359351, 22359351, 20302929, 21780830
- ABCG2: PMID 22132962, 21628496, 22767648, 21353741, 20858845, 24596392
- ACE: PMID 21905496, 21107282, 23160774, 21995176, 23758756, 22410711
- ACKR5: PMID 20404154, 22278942, 21236341, 20709957, 24061126, 21774811
- AFP: PMID 21029737, 21029737, 22809347, 22809347, 19737574, 21520554
- AGPAT1: PMID 22858342, 22203741, 21791623, 22496838, 21540287, 22903468
- AGT: PMID 21835454, 22493003, 20203089, 20709957, 24396886, 24204720
- AHR: PMID 20739074, 22296395, 22634562, 22564538, 24814680, 21828262
- AKR1B1 (aldo-keto reductase family 1 member B): PMID 19837603, 22494682, 23806498, 22925506, 22414006, 22596056
- APP: PMID 24619425, 22514046, 21969914, 21945538, 23180279
- ARSH: PMID 20370689, 22670694, 24060595, 23476785, 20204307, 21182832
- ASPA: PMID 22500691, 20039429, 24796007, 24796007, 24795819, 24795819
- ATM: PMID 20382141, 23500675, 22138580, 22138580, 21385925
- ATP8A2: PMID 20381887, 20393839, 23769709, 22509330, 21940647, 20607322
- AURKB: PMID 20219974, 21354437, 21652246, 21308739, 21997247, 22593037
- BBS9: PMID 21035810, 21726748, 22032164, 24669708, 21874760, 21145681
- BCL2: PMID 22834417, 20616492, 19876716, 23322321, 21107282, 20623010
- BDNF-AS: PMID 19883953, 23376487, 22085882, 19836813, 23079626, 24845186
- BEST1: PMID 22759213, 23385479, 21971575, 24476122, 22367521, 25002873
- BRCA1: PMID 22488153, 24442642, 21618216, 20429624, 20206645, 21951318
- BRD2: PMID 22849709, 23787106, 21966820, 22797358, 23153029, 19348807
- BTF3P11: PMID 24332181, 20432458, 24640574, 20079983, 24944021, 20840284
- C5AR1: PMID 22406418, 22406418, 24796007, 24796007, 24795819, 24795819
- CA3: PMID 21972199, 19847162, 21115103, 20828542, 20828630, 21224009
- CASP3: PMID 22525094, 23220551, 22700771, 24825426, 22037452, 23271418
- CASP9: PMID 23027807, 23220551, 23530988, 20012353, 23458715, 20054642
- CBL: PMID 24567372, 23384540, 21461045, 24217905, 22402114, 21035564
- CCN2: PMID 22067314, 23748028, 21266576, 20138962, 23950890, 24938408
- CDH2: PMID 23962793, 21761111, 20679224, 24901395, 19948721, 24771004
- CDKN2A: PMID 23151807, 23151807, 22678724, 23142699, 24901395
- CDT1 (chromatin licensing and DNA replication factor 1): PMID 22561338, 22497783, 22767648, 23851042, 22314386, 22177696
- CEACAM1: PMID 20554186, 23385479, 23632659, 23449008, 24905517, 21478097
- CHMP2B: PMID 22927136, 21557264, 25033040, 19289125, 19685012
- COMT: PMID 24170413, 22100850, 23456663, 21129090, 23558779, 22285433
- COX8C (cytochrome c oxidase subunit 8C): PMID 24333430, 24333430, 21933863, 24768661, 23488298
- CPB1: PMID 25033040, 24239507, 22861193, 22861193, 23429253, 23429253
- CRH: PMID 20437833, 21114373, 19897033, 22315451, 23422762
- CROT: PMID 21474178, 21073915, 22197379, 22197379, 19795339, 24567372
- CSH1: PMID 24056088, 24056088, 23282041, 19762178, 23171676
- CXCL12: PMID 24486245, 21695171, 21695171, 23593250, 20308561, 22549810
- CYCS: PMID 19751829, 22037452, 21068162, 23907461, 20054642, 22948038
- CYGB (cytoglobin): PMID 21604760, 21772971, 21561885, 23461365, 24205838, 23840850
- CYP17A1: PMID 20069358, 23124045, 24205838, 19882750, 20069306, 24681790
- CYP21A2: PMID 22270556, 22695186, 23732376, 22672538, 23197595
- CYP2B6: PMID 21392520, 20385561, 22185650, 24071871, 20435547, 21820384
- CYP2C8: PMID 20623803, 23736997, 22336992, 22336992, 22797358, 21772971
- CYSLTR2: PMID 23352615, 22139333, 23597597, 24639669, 21695171, 23583200
- DAND5: PMID 23756706, 24035863, 22213398, 22968785, 24846172, 21618216
- DDR2: PMID 21127007, 24217905, 24217905, 23756388, 20138435, 21492444
- DDT: PMID 20600039, 20623010, 20064516, 22527006, 20390871
- DECR1 (2,4-dienoyl-CoA reductase 1): PMID 21945397, 21670166, 20509668, 21268084, 23644028
- DES: PMID 22925506, 21397691, 22037295, 23546603, 21800425
- EGF: PMID 24035995, 22473392, 22147013, 22495674, 21533003, 24454332
- EGFR: PMID 23542661, 24834064, 23756388, 22414008, 23432380, 23432380
- ELF3: PMID 23884942, 20798131, 20798532, 20798532, 23254198
- EPHB2: PMID 22186416, 24274985, 23027807, 20212170, 20962025, 23264616
- ERBB2: PMID 23972378, 20306159, 23572296, 22010023, 22968785, 20533549
- EREG (epiregulin): PMID 23936665, 21111714, 19525133, 22587940, 22642178, 22642178
- ESR1: PMID 23036054, 20045727, 22654856, 20097268, 22218110, 24317169
- ESR2: PMID 22484360, 20615892, 23526610, 23658372, 22948905, 22201851
- F12 (coagulation factor XII): PMID 20667118, 24176211, 24262729, 20490261, 20593909
- F9: PMID 20601871, 24937030, 23248406, 21487317, 22432811, 24628832
- FOXL2: PMID 22242011, 19289125, 22019437, 19895900, 24157186
- GCK: PMID 23658372, 22987972, 20501637, 22460098, 22294742, 21427218
- GET4: PMID 22522079, 23797469, 24045672, 21451423, 22612612, 23676638
- GFAP: PMID 22581688, 23460422, 21509460, 21115103, 21178126, 24198523
- GGH: PMID 20971614, 21881814, 20044290, 23761784, 23663257, 20596937
- GINS1: PMID 21705395, 24531772, 21658471, 20363988, 21076105
- GLUD2: PMID 19826450, 24436052, 21420458, 24515454, 23463419
- GPX1: PMID 23513399, 23725100, 24024169, 21966433, 23960717, 21108110
- GYPE: PMID 21636218, 24406246, 23143693, 20528568, 21088224, 21088224
- HEBP1: PMID 23284102, 21107315, 21878663, 24894866, 24894866, 23027624
- HK1: PMID 20512469, 24166669, 20460822, 22072415, 23255614, 23467467
- HLP: PMID 23264447, 23328895, 23223499, 23570537, 23851904, 20621111
- HMX3: PMID 23436000, 23436000, 23436375, 20380832, 23433587, 23651307
- HSD11B1: PMID 22306496, 24176763, 22622118, 21329419, 23041081, 23594711
- HSD11B2: PMID 21877158, 22360147, 21761341, 22388882, 20728435, 23770322
- HSD17B1: PMID 22881866, 21353741, 24012197, 24012197, 21512034, 21512034
- HSD3B1: PMID 23168084, 21300693, 20045459, 20421132, 23450050, 24292869
- ICAM1: PMID 22309821, 23756706, 20632462, 24606071, 21975315
- IFNG: PMID 20055789, 20542061, 22309821, 22975513, 23800120, 20363988
- IGF1: PMID 20807726, 20232392, 21928168, 22230815, 24291304, 24347426
- IGF2 (insulin like growth factor 2): PMID 24291304, 24347426, 19683557, 19683557, 24055520
- IGFBP1: PMID 19888832, 20167003, 19585556, 24776754, 20956864, 20164294
- IGFBP3: PMID 19585556, 20207825, 24347426, 22108915, 20660069, 23723293
- IGLL1: PMID 22201122, 21384881, 21856917, 21318123, 19762178, 21346135
- IL10: PMID 22507741, 20403194, 19633997, 22278942, 23736221, 23736221
- IL6: PMID 21193018, 20055789, 23602341, 20674948, 22392817, 20515802
- INS: PMID 22125453, 21802715, 19966178, 22438574, 22201898, 21221874
- ISYNA1 (inositol-3-phosphate synthase 1): PMID 21561845, 22846947, 21163312, 22819558, 22819558, 22700772
- KISS1: PMID 20931813, 24735328, 21484804, 21484804, 22262891, 24473434
- KRT6B (keratin 6B): PMID 23160963, 22127708, 24931958, 23672960, 22914890
- LEP: PMID 22125453, 21221874, 21621614, 21461921, 22230815, 22051776
- LNPEP: PMID 20599663, 23263999, 23640678, 25002873, 23904103
- MAPK3: PMID 23215459, 20484627, 21787835, 24306628, 22314386, 22480687
- MERTK: PMID 22828404, 21508670, 22538318, 22521564, 23036438, 24462775
- MMP2: PMID 24274985, 20837918, 21248144, 21248144, 20448060, 23993200
- MMP9: PMID 18990386, 21683448, 24204720, 23627249, 23627249
- MPO: PMID 23762435, 24191557, 21702433, 20972884, 23928335, 20828542
- MTG1 (mitochondrial ribosome associated GTPase 1): PMID 19826450, 24436052, 22230296, 21420458, 24515454, 20628048
- MTR: PMID 23137721, 23432880, 21035281, 21810607, 21514366, 20393839
- MYC: PMID 20379950, 22380844, 24531772, 20176724, 22635679, 24114474
- NCOA3: PMID 23474438, 21228553, 20947335, 20060879, 23211707, 23211707
- NFKBIL1: PMID 22587986, 20615467, 20176623, 20176623, 22221095, 22221095
- NGF: PMID 19883953, 23074265, 23725580, 22722983, 20138815, 24269737
- NR3C1 (nuclear receptor subfamily 3 group C member 1): PMID 23089292, 23501000, 21357268, 23183181, 22975513, 23223499
- NR4A1: PMID 22392404, 23333453, 19883757, 20739412, 21188569, 20306159
- NR5A1: PMID 22483977, 22242011, 19289125, 23211707, 20214950, 21123812
- NSG1: PMID 22678724, 23818057, 22190430, 24037887, 22471733
- OPTN: PMID 22699904, 22190616, 20346361, 24304271, 21357268, 22495674
- PALS2: PMID 22844453, 22707270, 23429042, 20955710, 21570467, 22431515
- PCID2: PMID 20870566, 20950447, 22230296, 23530988, 23458715
- PCNA: PMID 20623010, 21163467, 24484171, 22330348, 20615453, 24217905
- PDX1: PMID 20955710, 21982706, 22946080, 22117068, 24157186, 23175692
- PGR: PMID 20837101, 22140581, 22140581, 20969836, 23616122, 24859604
- PHETA1 (PH domain containing endocytic trafficking adaptor 1): PMID 21944698, 23562556, 23562556, 21303721, 23667501, 21703684
- PNPLA3: PMID 22155228, 22051776, 20865382, 22402114, 20599663, 25002873
- POMC: PMID 20872786, 22186418, 24109089, 23962778, 23211707, 20193700
- PPARG: PMID 20051526, 23552495, 24793927, 24814680, 23423946, 20138815
- PPT1 (palmitoyl-protein thioesterase 1): PMID 24735328, 21397017, 22859967, 21717270, 20210774, 25007980
- PR@: PMID 20969836, 21870130, 20353269, 23817898, 23497468, 20206645
- PRL: PMID 23608412, 24205876, 20739412, 21760910, 21163467, 20888383
- PRRT2: PMID 21163312, 21703684, 20668547, 24801871, 23470271, 23862157
- PSEN2: PMID 23593250, 20186393, 23562642, 24608856, 23254198
- PTH: PMID 23385479, 20571400, 22558997, 20156921, 23326957, 20228675
- PTK2B: PMID 21196189, 21656660, 22580036, 24801871, 23810794
- RNASEH2A: PMID 20816721, 21671802, 22700771, 22968785, 21703280, 22389473
- ROCK1: PMID 24002652, 19800357, 20398005, 20615453, 22271680, 20679224
- ROS1 (ROS proto-oncogene 1, receptor tyrosine kinase): PMID 22326731, 22126130, 21800425, 24383869, 24414072, 23277161
- RUNX2: PMID 20432458, 23045283, 22927007, 21388801, 22536432, 22192930
- SCN5A: PMID 21514077, 22950651, 21718987, 20091585, 21744744, 22906700
- SETD2 (SET domain containing 2, histone lysine methyltransferase): PMID 24286852, 23566437, 21266576, 23950890, 22875277
- SHBG: PMID 19698759, 24670297, 22688265, 21395454, 22445734, 22588185
- SIL1: PMID 23869310, 23897544, 21047946, 23860987, 20348548, 21542378
- SLC22A12: PMID 19915082, 20639259, 20639259, 21103968, 21103968
- SLC22A8: PMID 21457143, 21457143, 20512469, 24166669, 20460822, 22072415
- SLC22A9: PMID 20512469, 20639259, 20015291, 21103968, 21103968, 22875277
- SLC25A20 (solute carrier family 25 member 20): PMID 21070752, 20928832, 21327437, 22669167, 21972199, 21228553
- SLC26A1: PMID 21329464, 21329464, 23135549, 24894866, 20623181, 24191056
- SLC6A3: PMID 21514366, 22360147, 21600269, 22579656, 22028409
- SLC7A1: PMID 21625485, 21726748, 22167661, 23959105, 19969066, 22899417
- SLCO1A2 (solute carrier organic anion transporter family member 1A2): PMID 23255551, 21278488, 21846839, 23878024, 23323548, 23323548
- SLCO2B1: PMID 22201122, 23264447, 20176623, 23531488, 22986710, 21278488
- SOST (sclerostin): PMID 24332181, 20156921, 22536432, 22238383, 23748710, 23362266
- SOX9: PMID 21557264, 23840850, 20153744, 23157136, 21767602
- SRSF1: PMID 24774442, 23516016, 20631350, 23903353, 23026669
- SST: PMID 21574148, 22306576, 20299490, 21545801, 22167148, 22019751
- STAR: PMID 22155228, 22634420, 23583200, 20199803, 20045459, 23200943
- STS: PMID 21073915, 23229010, 21859802, 21356310, 24497646, 24497646
- SULT2A1: PMID 20089375, 22426324, 22670694, 21778688, 21091322, 21951700
- TAC3: PMID 22028440, 24735328, 23656837, 23656837, 21801774, 21801774
- TCP1: PMID 21894214, 20228675, 23179570, 20446043, 22238383, 20061894
- TLR4: PMID 20654686, 20654686, 22388837, 23133617, 21774811
- TNF: PMID 22065092, 20616492, 23602341, 22392817, 24931958, 20398005
- TNFRSF11A: PMID 24332181, 20432458, 21345281, 24640574, 20079983, 20133621
- TNFSF11: PMID 20432458, 21345281, 20840284, 20850430, 21478097, 21332025
- TP53: PMID 20238478, 20238478, 22395499, 23220551, 21652246, 21318220
- TRAPPC9: PMID 23416411, 20045216, 23588426, 20925573, 22138208, 23175692
- TRIP10: PMID 22278704, 22011087, 23711090, 20528568, 21038429, 21091322
- TSC1: PMID 22395499, 23045283, 21761111, 20676139, 21618216, 23060014
- TYRP1: PMID 21930438, 20173014, 24364991, 23160748, 19009365, 24051130
- VDR: PMID 23085504, 23059472, 24768661, 23586476, 20186393
- VEGFA (vascular endothelial growth factor A): PMID 21343256, 20093283, 22841939, 21952239, 23426508, 23432380
- WDTC1: PMID 19615684, 21470558, 24515454, 20628048, 22658952
- YES1: PMID 20810166, 21977630, 20820928, 20861558, 19948721
- ZRSR2: PMID 24109089, 24109089, 23962778, 24035863, 22315451

Compound: Estrone sulfate
